# Macrodactyly of fingers, unilateral

Organism: Homo sapiens
Source: Orphanet rare diseases and associated genes

Associated genes (1):
- PIK3CA (phosphatidylinositol-4,5-bisphosphate 3-kinase catalytic subunit alpha): disease-causing somatic mutation(s), PMID:23100325

Identifier: ORPHA:295239
Parent terms: is a PIK3CA-related overgrowth spectrum disorder; is a Macrodactyly of fingers
